# muscle cell of abdominal 2 dorsal transverse muscle 1

Organism: Drosophila melanogaster
Source: FlyBase phenotype annotations (phenotypic class, or the anatomical structure affected)

Any muscle cell (FBbt:00005074) that is part of some abdominal 2 dorsal transverse muscle 1 (FBbt:00058535).

Genes whose perturbation gives this phenotype (3):
- tin (tinman): tin<346> PMID:9621427
- Ubx (Ultrabithorax): Ubx<MX17> PMID:20038634
- insc (inscuteable): insc<P8> PMID:7615665

Identifier: FBbt:00000719
Synonyms: A2 DT1 cell
Parent terms: is a muscle cell of A1-7 dorsal transverse muscle 1; is a abdominal 2 transverse muscle cell; part of abdominal 2 dorsal transverse muscle 1
